# ablated

Organism: Homo sapiens
Source: Harmonizome dataset GeneRIF Biological Term Annotations
Set type: biological term
Association: gene-biological term associations from literature-supported statements describing functions of genes
Measurement: association by literature curation

Genes (15):
- APOE (apolipoprotein E)
- ATR (ATR checkpoint kinase)
- BAX (BCL2 associated X, apoptosis regulator)
- CDH2 (cadherin 2)
- CXCL12 (C-X-C motif chemokine ligand 12)
- GADD45A (growth arrest and DNA damage inducible alpha)
- IL10 (interleukin 10)
- ISG15 (ISG15 ubiquitin like modifier)
- JUN (Jun proto-oncogene, AP-1 transcription factor subunit)
- LRRC8A (leucine rich repeat containing 8 VRAC subunit A)
- MYCN (MYCN proto-oncogene, bHLH transcription factor)
- NPPB (natriuretic peptide B)
- SLC35C1 (solute carrier family 35 member C1)
- SNAI1 (snail family transcriptional repressor 1)
- TLR4 (toll like receptor 4)
